Organism: Arabidopsis thaliana
Source: Gene Ontology annotations
Aspect: molecular function
Evidence codes: EXP inferred from experiment; IBA biological aspect of ancestor; IDA direct assay; IEA electronic annotation; IMP mutant phenotype; ISS sequence or structural similarity

Genes annotated directly (3):
- AMY1 (alpha-amylase-like protein): enables, IMP PMID:17324226; IEA; IBA
- AMY2 (alpha-amylase-like 2): enables, IEA; ISS; IBA
- AMY3 (alpha-amylase-like 3): enables, IDA PMID:15637061; IDA PMID:23019330; IMP PMID:23019330; EXP PMID:24089528; 2 more

GO term: alpha-amylase activity
Catalysis of the endohydrolysis of (1->4)-alpha-D-glucosidic linkages in polysaccharides containing three or more alpha-(1->4)-linked D-glucose units.
Identifier: GO:0004556
Parent terms: is a amylase activity
